organelle membrane fusion
Homo sapiens, Harmonizome dataset GO Biological Process Annotations 2023

The joining of two lipid bilayers to form a single organelle membrane. (Gene Ontology, GO_0090174)

Link: http://amigo.geneontology.org/amigo/term/GO_0090174
Set type: biological process
Association: gene-biological process associations from curated gene annotations
Measurement: association by literature curation

Genes (27):
TSNARE1, STX3, STX8, STX4, STX5, SYT11, VAMP8, STX12, STX16, CAV2, STX17, STX10, IRAG2, EEA1, STX7, GOSR2, STX6, VAMP2, SYT7, SYT4, VCPIP1, BNIP1, VAMP3, GOSR1, VAMP1,
STX1B, VAMP7
